COQ10B (Homo sapiens): relations recorded in MSigDB transcription factor motif sets

COQ10B has its expression controlled by GABPA; GABPB1; GABPB2; MYB.